Set: decreased interleukin-1 beta secretion
Species: Mus musculus (genes given as human orthologs)
Database: Harmonizome dataset MPO Gene-Phenotype Associations
Description: reduction in the production or release of an interleukin-1 subtype that is synthesized as an inactive membrane-bound pro-protein on monocytes, macrophages and other cells; proteolytic processing of the precursor form by caspase 1 results in release of the active form of interleukin-1beta from the membrane (Mammalian Phenotype Ontology, MP_0008658)
Link: http://www.informatics.jax.org/searches/Phat.cgi?id=MP:0008658
Set type: phenotype
Association: gene-phenotype associations from phenotyping studies of knockout mice
Measurement: association by various assays depending on phenotype

Genes (24):
NLRC4, NLRP3, MAP3K8, PILRB, CASP4, TLR2, NCOA3, CCL13, STAT1, IL33, IL1A, P2RX7, IFNB1, MYD88, AIM2, IL1B, TLR4, PYCARD, CCR5, CCR4, CD200R1, NLRP1, GBP5, FCER1G
